Organism: Homo sapiens
Source: Harmonizome dataset Pathway Commons Protein-Protein Interactions
Set type: interacting protein
Association: protein-protein associations from low-throughput or high-throughput protein-protein interaction data
Measurement: association by data aggregation

Genes (48):
- AAK1 (AP2 associated kinase 1)
- ACTB (actin beta)
- ATP5MC2 (ATP synthase membrane subunit c locus 2)
- BNIP3L (BCL2 interacting protein 3 like)
- CCKBR (cholecystokinin B receptor)
- CMTM6 (CKLF like MARVEL transmembrane domain containing 6)
- COL1A1 (collagen type I alpha 1 chain)
- CXCR4 (C-X-C motif chemokine receptor 4)
- CYGB (cytoglobin)
- DCAF7 (DDB1 and CUL4 associated factor 7)
- EMC7 (ER membrane protein complex subunit 7)
- F2R (coagulation factor II thrombin receptor)
- FAM111B (FAM111 trypsin like peptidase B)
- FAM8A1 (family with sequence similarity 8 member A1)
- FKBP8 (FKBP prolyl isomerase 8)
- FUNDC2 (FUN14 domain containing 2)
- GAK (cyclin G associated kinase)
- GPR21 (G protein-coupled receptor 21)
- HDAC6 (histone deacetylase 6)
- HIPK1 (homeodomain interacting protein kinase 1)
- HSPA8 (heat shock protein family A (Hsp70) member 8)
- ICAM2 (intercellular adhesion molecule 2)
- LAMP1 (lysosome associated membrane protein 1)
- LMAN2 (lectin, mannose binding 2)
- LRP6 (LDL receptor related protein 6)
- MEX3B (mex-3 RNA binding family member B)
- MYCBP2 (MYC binding protein 2)
- NPY1R (neuropeptide Y receptor Y1)
- NRXN1 (neurexin 1)
- OCA2 (OCA2 melanosomal transmembrane protein)
- OSTC (oligosaccharyltransferase complex non-catalytic subunit)
- PCDHB10 (protocadherin beta 10)
- PCMTD2 (protein-L-isoaspartate (D-aspartate) O-methyltransferase domain containing 2)
- PDIA6 (protein disulfide isomerase family A member 6)
- PSME3IP1 (proteasome activator subunit 3 interacting protein 1)
- RAB5A (RAB5A, member RAS oncogene family)
- RAB7A (RAB7A, member RAS oncogene family)
- RAB9A (RAB9A, member RAS oncogene family)
- SEC61B (SEC61 translocon subunit beta)
- SPCS2 (signal peptidase complex subunit 2)
- SYT11 (synaptotagmin 11)
- TSPAN14 (tetraspanin 14)
- UBC (ubiquitin C)
- UBE2J2 (ubiquitin conjugating enzyme E2 J2)
- VAMP2 (vesicle associated membrane protein 2)
- WDR5B (WD repeat domain 5B)
- WDR83OS (WD repeat domain 83 opposite strand)
- YIF1A (Yip1 interacting factor homolog A, membrane trafficking protein)

Gene list: ATP13A2
ATPase type 13A2. This gene encodes a member of the P5 subfamily of ATPases which transports inorganic cations as well as other substrates. Mutations in this gene are associated with Kufor-Rakeb syndrome (KRS), also referred to as Parkinson disease 9. Multiple transcript variants encoding different isoforms have been found for this gene.[provided by RefSeq, Nov 2008] (NCBI Entrez Gene Database, 23400)
Link: http://www.ncbi.nlm.nih.gov/gene/23400
